Organism: Danio rerio
Source: Gene Ontology annotations
Aspect: biological process
Evidence codes: IMP mutant phenotype

Genes annotated directly (1):
- znf469 (zinc finger protein 469): acts upstream of or within, IMP PMID:37256609

GO term: substantia propria of cornea development
The process whose specific outcome is the progression of a substantia propria of cornea over time, from its formation to the mature structure.
Identifier: GO:1903701
Synonyms: corneal stroma development; stroma of cornea development
Parent terms: is a animal gross anatomical part developmental process
